# monoatomic anion:monoatomic cation symporter activity

Organism: Rattus norvegicus
Source: Gene Ontology annotations
Aspect: molecular function
Evidence codes: IEA electronic annotation; ISO sequence orthology

Enables the transfer of a solute or solutes from one side of a membrane to the other according to the reaction: anion(out) + cation(out) = anion(in) + cation(in).

Genes annotated directly (1):
- Slc39a14 (solute carrier family 39 member 14): enables, IEA; ISO

Further genes annotated to more specific terms (25):
- Slc6a2 (solute carrier family 6 member 2)
- Slc12a4 (solute carrier family 12 member 4)
- Slc6a8 (solute carrier family 6 member 8)
- Slc5a5 (solute carrier family 5 member 5)
- Slc12a6 (solute carrier family 12, member 6)
- Slc13a1 (solute carrier family 13 member 1)
- Slc6a18 (solute carrier family 6 member 18)
- Slc12a3 (solute carrier family 12 member 3)
- Slc6a4 (solute carrier family 6 member 4)
- Slc6a3 (solute carrier family 6 member 3)
- Slc18a2 (solute carrier family 18 member A2)
- Slc12a9 (solute carrier family 12, member 9)
- Slc12a5 (solute carrier family 12 member 5)
- Slc6a6 (solute carrier family 6 member 6)
- Slc12a8 (solute carrier family 12, member 8)
- Slc18a1 (solute carrier family 18 member A1)
- Slc12a2 (solute carrier family 12 member 2)
- Slc12a1 (solute carrier family 12 member 1)
- Slc6a11 (solute carrier family 6 member 11)
- Slc12a7 (solute carrier family 12 member 7)
- Slc6a12 (solute carrier family 6 member 12)
- Slc22a3 (solute carrier family 22 member 3)
- Slc6a13 (solute carrier family 6 member 13)
- Slc22a1 (solute carrier family 22 member 1)
- Slc6a1 (solute carrier family 6 member 1)

Identifier: GO:0015296
Parent terms: is a monoatomic anion transmembrane transporter activity; is a solute:monoatomic cation symporter activity
Child terms with annotated genes: monoatomic anion:sodium symporter activity (19); chloride:monoatomic cation symporter activity (23)
